negative regulation of white fat cell differentiation
Mus musculus, Gene Ontology annotations

Any process that stops, prevents or reduces the frequency, rate or extent of white fat cell differentiation.

Identifier: GO:0160275
Parent terms: is a negative regulation of fat cell differentiation
Regulates: negatively regulates white fat cell differentiation
Aspect: biological process
Evidence codes: IDA direct assay

Genes annotated directly (2):
- Ehmt1 (euchromatic histone methyltransferase 1): involved in, IDA PMID:24703692
- Prdm16 (PR domain containing 16): involved in, IDA PMID:24703692
